Organism: Bos taurus
Source: Gene Ontology annotations
Aspect: molecular function
Evidence codes: IBA biological aspect of ancestor; IEA electronic annotation; ISS sequence or structural similarity

Genes annotated directly (1):
- CS: enables, IEA; ISS; IBA

GO term: citrate synthase activity
Catalysis of the reaction: acetyl-CoA + H2O + oxaloacetate = citrate + CoA.
Identifier: GO:0036440
Synonyms: citrate (Re)-synthase activity; citrate (Si)-synthase activity
Parent terms: is a acyltransferase activity, acyl groups converted into alkyl on transfer
